Organism: Rattus norvegicus
Source: Gene Ontology annotations
Aspect: molecular function
Evidence codes: IDA direct assay; IEA electronic annotation; ISO sequence orthology

Genes annotated directly (1):
- Gmps: enables, IDA PMID:3436958; IEA; ISO

GO term: GMP synthase (glutamine-hydrolyzing) activity
Catalysis of the reaction: ATP + XMP + L-glutamine + H2O = AMP + diphosphate + GMP + L-glutamate + 2H+.
Identifier: GO:0003922
Parent terms: is a carbon-nitrogen ligase activity, with glutamine as amido-N-donor
Child terms with annotated genes: GMP synthase activity (1)
